GO term: neutral L-amino acid transmembrane transporter activity
Species: Aspergillus nidulans FGSC A4
Database: Gene Ontology annotations
Description: Enables the transfer of neutral L-amino acids from one side of a membrane to the other. Neutral amino acids have side chains with no charge at pH 7.3.
Identifier: GO:0015175
Synonyms: neutral amino acid transmembrane transporter activity
Parent terms: is a amino acid transmembrane transporter activity
Child terms with annotated genes: glycine transmembrane transporter activity (2); L-threonine transmembrane transporter activity (1); L-cysteine transmembrane transporter activity (1)
Aspect: molecular function
Evidence codes: IBA biological aspect of ancestor

Genes annotated directly (1):
- ANIA_06782 (dicarboxylate/amino acid:cation symporter): enables, IBA

Further genes annotated to more specific terms (4):
- AN3663
- ANIA_03195 (putative 2-ketogluconate transporter)
- ANIA_04250 (putative mitochondrial carrier protein (Ymc1))
- ANIA_05656 (MFS transporter)
